Organism: Escherichia coli K-12
Source: Gene Ontology annotations
Aspect: molecular function
Evidence codes: EXP inferred from experiment; IBA biological aspect of ancestor; IDA direct assay; IEA electronic annotation

Genes annotated directly (1):
- tynA (copper-containing amine oxidase): enables, EXP PMID:10387067; EXP PMID:10576737; IDA PMID:3309152; EXP PMID:9048544; 2 more

Further genes annotated to more specific terms (1):
- nadB (L-aspartate oxidase)

GO term: primary methylamine oxidase activity
Catalysis of the reaction: a primary methyl amine + H2O + O2 = an aldehyde + H2O2 + NH4+.
Identifier: GO:0008131
Synonyms: primary-amine:oxygen oxidoreductase (deaminating) activity
Parent terms: is a monoamine oxidase activity
Child terms with annotated genes: L-amino-acid oxidase activity (1)
